GO term: G protein-coupled receptor signaling pathway
Species: Danio rerio
Database: Gene Ontology annotations
Description: The series of molecular signals initiated by a ligand binding to its receptor, in which the activated receptor promotes the exchange of GDP for GTP on the alpha-subunit of an associated heterotrimeric G-protein complex. The GTP-bound activated alpha-G-protein then dissociates from the beta- and gamma-subunits to further transmit the signal within the cell. The pathway begins with receptor-ligand interaction, and ends with regulation of a downstream cellular process. The pathway can start from the plasma membrane, Golgi or nuclear membrane.
Identifier: GO:0007186
Synonyms: G protein coupled receptor protein signaling pathway; G protein coupled receptor protein signalling pathway; G-protein coupled receptor protein signal transduction; G-protein coupled receptor protein signaling pathway; G-protein coupled receptor signalling pathway; G-protein-coupled receptor protein signalling pathway
Parent terms: is a signal transduction
Child terms with annotated genes: sphingosine-1-phosphate receptor signaling pathway (9); G protein-coupled receptor signaling pathway, coupled to cyclic nucleotide second messenger (17); adenylate cyclase-modulating G protein-coupled receptor signaling pathway (130); phospholipase C-activating G protein-coupled receptor signaling pathway (55); G protein-coupled dopamine receptor signaling pathway (15); G protein-coupled acetylcholine receptor signaling pathway (9); G protein-coupled glutamate receptor signaling pathway (7); tachykinin receptor signaling pathway (1); neuropeptide signaling pathway (54); G protein-coupled opsin signaling pathway (2); G protein-coupled purinergic receptor signaling pathway (5); G protein-coupled opioid receptor signaling pathway (6); angiotensin-activated signaling pathway (3); somatostatin receptor signaling pathway (7); cannabinoid signaling pathway (1); complement component C5a signaling pathway (1); cholecystokinin signaling pathway (1); gastric inhibitory peptide signaling pathway (3); apelin receptor signaling pathway (6); leukotriene signaling pathway (3); chemokine-mediated signaling pathway (32); thrombin-activated receptor signaling pathway (7); adrenergic receptor signaling pathway (31); endothelin receptor signaling pathway (4); calcitonin family receptor signaling pathway (3); G protein-coupled serotonin receptor signaling pathway (19); Rho-activating G protein-coupled receptor signaling pathway (2)
Aspect: biological process
Evidence codes: IBA biological aspect of ancestor; IDA direct assay; IEA electronic annotation; ISS sequence or structural similarity

Genes annotated directly (21):
- gnrhr1 (gonadotropin releasing hormone receptor 1): acts upstream of or within, IDA PMID:21669817 | involved in, IEA
- gpr4 (G protein-coupled receptor 4): acts upstream of or within, IDA PMID:25576873; IDA PMID:28270026 | involved in, IEA; IBA
- gpr183a (G protein-coupled receptor 183a): involved in, IEA; ISS; IBA
- adra2a (adrenoceptor alpha 2A): acts upstream of or within, ISS PMID:12949138 | involved in, IEA
- adgrv1 (adhesion G protein-coupled receptor V1): involved in, IEA; ISS
- gpr34a (G protein-coupled receptor 34a): acts upstream of or within, ISS PMID:12835326 | involved in, IEA; IBA
- adra2c (adrenoceptor alpha 2C): acts upstream of or within, ISS PMID:12949138 | involved in, IEA
- npb (neuropeptide B): acts upstream of or within, ISS PMID:12719537 | involved in, IBA
- gnrhr4 (gonadotropin releasing hormone receptor 4): acts upstream of or within, IDA PMID:21669817 | involved in, IEA
- gpr34b (G protein-coupled receptor 34b): acts upstream of or within, ISS PMID:12835326 | involved in, IEA; IBA
- ric8a (RIC8 guanine nucleotide exchange factor A): involved in, ISS; IBA
- opn4xa (opsin 4xa): acts upstream of or within, IDA PMID:24678795 | involved in, IEA
- opn4.1 (opsin 4.1): acts upstream of or within, IDA PMID:24678795 | involved in, IEA; IBA
- ric8b (RIC8 guanine nucleotide exchange factor B): involved in, ISS; IBA
- gpr39 (G protein-coupled receptor 39): acts upstream of or within, IDA PMID:32916170 | involved in, IEA
- plcb3 (phospholipase C, beta 3 (phosphatidylinositol-specific)): involved in, IBA; IEA
- gpr34l (G protein-coupled receptor 34 like): acts upstream of or within, ISS PMID:12835326 | involved in, IEA; IBA
- s1pr1 (sphingosine-1-phosphate receptor 1): involved in, IDA PMID:11112429; IEA
- opn4a (opsin 4a (melanopsin)): acts upstream of or within, IDA PMID:24678795 | involved in, IEA; IBA
- gpr68 (G protein-coupled receptor 68): acts upstream of or within, IDA PMID:25576873; IDA PMID:28270026 | involved in, IEA
- gnrhr3 (gonadotropin releasing hormone receptor 3): acts upstream of or within, IDA PMID:21669817 | involved in, IEA

Genes annotated directly: involved in, IEA (533):
ackr3a, ackr4a, ackr4b, adcyap1r1a, adgra1a, adgra1b, adgra3, adgrb2, adgrd1, adgre11, adgre13, adgre5a, adgre9, adgrf3a, adgrf3b, adgrf6, adgrf8, adgrg1, adgrg11, adgrg2a, adgrg3, adgrg4a, adgrg6, adgrl1a, adgrl1b,
adgrl2a, adgrl2b.1, adgrl3.1, adora1a, adorb1a, adra1aa, adra1ab, adra1ba, adra1d, adra2da, adra2db, adrb2b, adrb3a, adrb3b, agtr1a, agtr1b, aplnr2, arhgef11, bdkrb2, c3ar1, c5ar1, calcr, calcrl2, calcrlb, cart1,
cart3, casr, cckbrb, ccr10, ccr11.1, ccr12a, ccr12b.1, ccr12b.2, ccr2, ccr6a, ccr6b, ccr8.1, ccr8.2, ccr9a, ccr9b, celsr1a, celsr1b, celsr3, chrm1a, chrm2b, chrm3a, chrm3b, chrm4a, chrm4b, chrm5a,
chrm5b, cmklr1l1, cmklr2, cmklrl2, crhr1, crhr2, cxcr1, cxcr2, cxcr3.1, cxcr3.2, cxcr3.3, cxcr5, cysltr2b, drd1a, drd2l, drd3, drd4-rs, drd4a, drd5a, drd5b, drd6b, drd7, ednrab, ednrba, ednrbb,
f2r2.1, f2r2.2, f2rl1.1, fpr1, gabbr1a, gabbr1b, gabbr2, galr1a, galr1b, galr2b, gcgra, gcgrb, ghrhrb, gipr, glp2r, gna11a, gna11b, gna12b, gna14a, gna15.1, gna15.2, gna15.3, gna15.4, gnal2, gnaq,
gnas, gnat2, gnaz, gng12a, gng12b, gpbar1, gpr101, gpr132a, gpr132b, gpr139, gpr142, gpr143, gpr151, gpr153, gpr156, gpr158a, gpr158b, gpr161a, gpr17, gpr171, gpr173, gpr176, gpr179, gpr180, gpr25,
gpr26, gpr31, gpr35b, gpr37a, gpr37b, gpr37l1a, gpr37l1b, gpr52, gpr55a, gpr61, gpr61l, gpr65, gpr78a, gpr78b, gpr83, gpr84, gpr85, gprc5ba, gprc5bb, gprc6a, grm1a, grm1b, grm2a, grm5a, grm6b,
hcar1-3, hcar2, hrh2a, htr1aa, htr1fa, htr1fb, htr2aa, htr2ab, htr2cl1, htr2cl2, htr4, htr5aa, htr6, htr7a, htr7b, htr7c, htr7d, kctd12b, lgr4, lgr6, lpar2b, lpar4, ltb4r2a, ltb4r2b, mc2r,
mc3r, mc4r, mc5ra, mc5rb, mchr1a, mchr1b, mchr2a, mchr2b, mtnr1aa, mtnr1ab, mtnr1al, mtnr1c, nmur1a, nmur1b, nmur3, npbwr2a, npbwr2b, npffr1l3, npffr2a, npy1r, npy2r, npy2rl, npy8ar, ntsr1, olfcb1,
olfcd1, olfcd2, olfcd3, olfce2, olfcg1, olfcg12, olfcg2, olfcg3, olfcg4, olfcg5, olfcg6, olfcg7, olfcg8, olfcg9, olfch1, olfcj1, olfck1, olfck2, olfck3, olfcn1, olfcq1, olfcq10, olfcq11, olfcq12, olfcq13,
olfcq14, olfcq15, olfcq16, olfcq17, olfcq18, olfcq19, olfcq2, olfcq20, olfcq3, olfcq4, olfcq5, olfcq6, olfcq8, olfcq9, olfcr1, olfcs1, olfcs2, olfcu1, olfcv1, olfcv3, olfcw1, olfcx1, olfcx2, olfcx3, opn4xb,
opn7a, opn7b, opn7d, oprd1a, oprk1, oprl1, oprm1, or109-6, or113-4, or137-8, or137-9, or21.49, or30bt1, or30bt3, or30bt5, or30bu1, or30bw1, or30bx1, or30by1, or30by2, or40a1, or41a1, or41a2, or41a3, or42a1,
or42a2, or42a4, or42a5, or42a6, or42a7, or42a8, or42a9, or42b1, or42b2, or42c1, or42d1, or42d2, or42d3, or42e2, or42e3, or55a1, or55a2, or55a3, or55a4, or55c1, or55d1, or60a1, or61a1, or61b1, or61c1,
or61c2, or61c3, or62a1, or62a2, or62a3, or62b1, or62b2, or62b3, or62b4, or62b5, or62c1, or62c2, or62c4, or62c5, or62c6, or63b1, or63b2, or63h1, or64a1, or64b1, or64b3, or64b4, or64c1, or64d1, or64e1,
or64f1, or64g1, or64g2, or6at1, or70a11, or70a13, or70a14, or70a15, or70a16, or70a3, or70a4, or70a5, or70a7, or70a8, or70b1, or71aq1, or71aq2, or71ar1, or71as1, or71as2, or71at1, or80a1, or80a10, or80a11, or80a13,
or80a2, or80a3, or80a4, or80a5, or80a6, or80a7, or80a8, or80a9, or90a1, or90b1, or90b2, or90d1, or90d2, or90d3, or90e2, or90g2, or90h1, or90h3, or90h4, or90j1, or91a1, or91a2, or91a3, or92a1, or92a2,
or92a3, or92a4, or92a7, or93a1, or93a2, or93a5, or93a6, or93a7, or93a8, or93a9, or94a1, or95a1, ora1, ora2, ora3.1, ora4, ora5, ora6, p2ry1, p2ry13, p2ry2.1, p2ry2.2, parietopsin, ptger1c, ptger2b,
ptger3, ptger4a, ptger4b, ptgfr, ptgir, pth2ra, pth2rb, rapgef4a, rgs19, rgs7b, rgs9a, rgs9b, rhol, rrh, rxfp1, rxfp2a, rxfp2b, rxfp2l, rxfp3.2a, rxfp3.2b, rxfp3.3a1, rxfp3.3a2, rxfp3.3a3, rxfp3.3b, s1pr2,
s1pr3a, s1pr3b, s1pr4, s1pr5a, si:cabz01093077.1, si:ch211-119o8.4, si:ch211-132p1.2, si:ch211-137j23.9, si:ch211-171h4.6, si:ch211-191i18.4, si:ch211-207g17.3, si:ch211-213o11.11, si:ch73-160i9.1, si:ch73-160i9.2, si:ch73-160i9.3, si:dkey-100n23.5, si:dkey-117a8.1, si:dkey-163m14.2, si:dkey-163m14.6, si:dkey-165a24.9, si:dkey-211g8.1, si:dkey-246e3.4, si:dkey-247m21.3, si:dkey-42l23.2, si:dkey-42l23.4,
si:dkey-42l23.5, si:dkey-42l23.7, si:dkey-6n21.13, si:dkey-92k1.9, si:dkey-9i23.8, slc39a9, sstr1a, sstr1b, sstr2a, sstr2b, sstr3a, sstr3b, sstr5, taar10, taar12i, taar12m, taar14a, taar14i, taar16f, taar19c, taar19e, taar19g, taar19n, taar19s, taar19t,
taar1b, taar20i, taar20j, taar20o, taar20r, taar20t, taar20u, taar20v, taar20w, tacr2, tas2r201.1, tas2r202, tas2r203, tas2r3, tm2d1, tm2d2, tmem145, trhr2, trhra, trhrb, uts2r1, uts2r3, uts2r4, uts2r5, valopb,
vipr1a, vipr1b, vmn2r1, xcr1a.1, xcr1b.1, xcr1b.3, zgc:194202, zgc:194312

Genes annotated directly: involved in, IBA (19):
- arhgef12a (Rho guanine nucleotide exchange factor 12a)
- arhgef12b (Rho guanine nucleotide exchange factor 12b)
- deptor (DEP domain containing MTOR interacting protein)
- gnb1a (G protein subunit beta 1a)
- gnb2 (G protein subunit beta 2)
- gnb3a (G protein subunit beta 3a)
- gnb4b (G protein subunit beta 4b)
- grk3 (G protein-coupled receptor kinase 3)
- pik3r6b (phosphoinositide-3-kinase regulatory subunit 6b)
- plce1 (phospholipase C, epsilon 1)
- prex2 (phosphatidylinositol-3,4,5-trisphosphate-dependent Rac exchange factor 2)
- rgs7bpa (regulator of G protein signaling 7 binding protein a)
- rgs7bpb (regulator of G protein signaling 7 binding protein b)
- si:ch211-195b15.7 (si:ch211-195b15.7)
- si:ch73-167i17.6 (si:ch73-167i17.6)
- si:dkeyp-97e7.9 (si:dkeyp-97e7.9)
- tafa5a (TAFA chemokine like family member 5a)
- tpra1 (transmembrane protein, adipocyte asscociated 1)
- zgc:109913 (zgc:109913)

Genes annotated directly: involved in, IEA; IBA (130):
oxgr1a.2 p2ry11 gpr22a si:dkey-216e24.9 taar10b zmp:0000001069 taar19u ghsrb adora1b adgre5b.1 taar12j taar19b arhgef1 si:dkey-83h2.2 adgrb1a taar19a taar10d taar20b taar14b gngt1 adora3a.2 oxgr1a.3 taar12h gpr22b aplnra
gng4 taar14h taar19h si:dkey-63b1.1 gpr184 si:dkey-96n2.3 taar19o grpr cckar taar14e oxtrb tmtopsb taar14g taar14j avpr2aa cysltr2a gpr55bp zmp:0000001084 taar12c aplnrb opn1mw2 opn1mw3 p2ry2.3 ghsra si:ch211-231m23.4
taar13c taar19d f2rl1.2 taar16g bdkrb1 adora3a.1 gpr135 si:ch211-238p8.35 taar12a cysltr3 mlnr taar19r taar12g taar15 taar19l zmp:0000000801 taar14l qrfprb ptafr gpr183b si:ch211-238p8.31 lpar6b opn1mw1 gpr63 si:ch211-139n6.11
gpr18 p2ry6 adgre10 adgrb3 mtnr1bb galr2a cckbra taar19j gpr75 gpr45 opn1mw4 adgre5b.3 avpr2b.1 adgrl4 taar19q opn1lw2 rgs11 adgrg4b avpr2ab gpr20 taar10c gpr174 gper1 taar20c1 rho
gngt2b si:ch211-286b5.5 si:ch73-90p23.1 rgs7a taar19p p2ry8 gng10 si:dkey-3k24.8 taar13b mtnr1ba taar20q oxtra gng14 si:dkey-211g8.9 taar14d taar10a si:dkey-204f11.64 taar12e taar19m adgre14 si:dkey-211g8.6 f2rl2 taar14f nmbr adgre15
adgre5b.2 adgrd2 opn1lw1 opn1sw2 gpr35.2

Shown not to apply (1):
- lancl1 (LanC antibiotic synthetase component C-like 1 (bacterial)): involved in, ISS

Further genes annotated to more specific terms (75):
- grp (gastrin-releasing peptide)
- tgm5l (transglutaminase 5, like)
- gnb5a (G protein subunit beta 5a)
- adcy6b (adenylate cyclase 6b)
- nppa (natriuretic peptide A)
- apln (apelin)
- gal (galanin and GMAP prepropeptide)
- gcgb (glucagon b)
- nppb (natriuretic peptide B)
- si:rp71-17i16.5 (si:rp71-17i16.5)
- adcy6a (adenylate cyclase 6a)
- npy (neuropeptide Y)
- prkd2 (protein kinase D2)
- agtrap (angiotensin II receptor associated protein)
- paqr7b (progestin and adipoQ receptor family member VII, b)
- penka (proenkephalin a)
- dgkaa (diacylglycerol kinase, alpha a)
- vip (vasoactive intestinal peptide)
- nts (neurotensin)
- gcga (glucagon a)
- smo (smoothened, frizzled class receptor)
- palm1a (paralemmin 1a)
- prkd3 (protein kinase D3)
- prkx (protein kinase X-linked)
- dgke (diacylglycerol kinase, epsilon)
- dgkb (diacylglycerol kinase, beta)
- pth2 (parathyroid hormone 2)
- dagla (diacylglycerol lipase, alpha)
- apela (apelin receptor early endogenous ligand)
- adcy2a (adenylate cyclase 2a)
- dgkzb (diacylglycerol kinase, zeta b)
- adm2b (adrenomedullin 2b)
- pth4 (parathyroid hormone 4)
- pik3cg (phosphatidylinositol-4,5-bisphosphate 3-kinase, catalytic subunit gamma)
- si:dkey-172j4.3 (si:dkey-172j4.3)
- gnb5b (G protein subunit beta 5b)
- dgki (diacylglycerol kinase, iota)
- prkar2aa (protein kinase, cAMP-dependent, regulatory, type II, alpha A)
- dgkza (diacylglycerol kinase, zeta a)
- spns2 (SPNS lysolipid transporter 2, sphingosine-1-phosphate)
- adcy7 (adenylate cyclase 7)
- pyyb (peptide YYb)
- agrp (agouti related neuropeptide)
- dgkg (diacylglycerol kinase, gamma)
- si:dkey-206f10.1 (si:dkey-206f10.1)
- mrap (melanocortin 2 receptor accessory protein)
- si:ch211-132f19.7 (si:ch211-132f19.7)
- tgm2l (transglutaminase 2, like)
- prkar1aa (protein kinase, cAMP-dependent, regulatory, type I, alpha (tissue specific extinguisher 1) a)
- sst6.2 (somatostatin 6.2)
- adcy9a (adenylate cyclase 9a)
- prkacaa (protein kinase, cAMP-dependent, catalytic, alpha, genome duplicate a)
- dgkab (diacylglycerol kinase, alpha b)
- palm1b (paralemmin 1b)
- scg5 (secretogranin V)
- adma (adrenomedullin a)
- itpr2 (inositol 1,4,5-trisphosphate receptor, type 2)
- pnoca (prepronociceptin a)
- rgs8 (regulator of G protein signaling 8)
- tmem116 (transmembrane protein 116)
- cxcl8b.1 (C-X-C motif chemokine ligand 8b, tandem duplicate 1)
- homer2 (homer scaffold protein 2)
- pdyn (prodynorphin)
- dgkh (diacylglycerol kinase, eta)
- homer1b (homer scaffold protein 1b)
- lmbrd2b (LMBR1 domain containing 2b)
- sh2b3 (SH2B adaptor protein 3)
- prkar2b (protein kinase, cAMP-dependent, regulatory, type II, beta)
- psap (prosaposin)
- pyya (peptide YYa)
- gall (galanin-like)
- admb (adrenomedullin b)
- bcar3 (BCAR3 adaptor protein, NSP family member)
- nmba (neuromedin Ba)
- adcy2b (adenylate cyclase 2b (brain))
